Relations of Homo sapiens EPHA8 in curated interaction databases, through Pathway Commons

EPHA8 interacts with AAAS (IntAct/BioGRID) [PMID 35384245]; ABHD15 (BioGRID) [PMID 33961781]; ACBD3 (IntAct/BioGRID) [PMID 35384245]; ACOT2 (IntAct/BioGRID) [PMID 35384245]; AIP (IntAct/BioGRID) [PMID 35384245]; AK4 (IntAct/BioGRID) [PMID 21988832]; ALDH3A2 (IntAct/BioGRID) [PMID 35384245]; ALDOC (IntAct/BioGRID) [PMID 35384245]; ANKLE2 (IntAct/BioGRID) [PMID 35384245]; ANKS1A (BioGRID) [PMID 20100865]; ANKS1B (BioGRID) [PMID 20100865]; APMAP (IntAct/BioGRID) [PMID 35384245]; ARCN1 (IntAct/BioGRID) [PMID 35384245]; ARF4 (IntAct/BioGRID) [PMID 35384245]; ARFGAP2 (IntAct/BioGRID) [PMID 35384245]; ARFGAP3 (IntAct/BioGRID) [PMID 35384245]; BANF1 (IntAct/BioGRID) [PMID 35384245]; BMP1 (BioGRID) [PMID 33961781]; BTK (BioGRID) [PMID 33961781]; C9orf72 (IntAct/BioGRID) [PMID 35384245]; CALM1 (BioGRID) [PMID 35384245]; CALM2 (IntAct/BioGRID) [PMID 35384245]; CALM3 (BioGRID) [PMID 35384245]; CANX (IntAct/BioGRID) [PMID 35384245]; CBL (BioGRID) [PMID 20100865].
EPHA8 interacts with CDC37 (IntAct/BioGRID) [PMID 35384245]; CDK5RAP3 (IntAct/BioGRID) [PMID 35384245]; CDKAL1 (IntAct/BioGRID) [PMID 35384245]; CKAP4 (IntAct/BioGRID) [PMID 35384245]; CLCC1 (IntAct/BioGRID) [PMID 35384245]; COPA (IntAct/BioGRID) [PMID 35384245]; COPB1 (IntAct/BioGRID) [PMID 35384245]; COPB2 (IntAct/BioGRID) [PMID 35384245]; COPE (IntAct/BioGRID) [PMID 35384245]; COPG1 (IntAct/BioGRID) [PMID 35384245]; COPG2 (IntAct/BioGRID) [PMID 35384245]; COPZ1 (IntAct/BioGRID) [PMID 35384245]; CRKL (IntAct/BioGRID) [PMID 35384245]; CTNNB1 (IntAct/BioGRID) [PMID 35384245]; DARS2 (IntAct/BioGRID) [PMID 21988832]; DDOST (IntAct/BioGRID) [PMID 35384245]; DDRGK1 (IntAct/BioGRID) [PMID 35384245]; DNAJB11 (IntAct/BioGRID) [PMID 35384245]; EBAG9 (IntAct/BioGRID) [PMID 35384245]; EFNA1 (HPRD) [PMID 10515610]; EFNA4 (BioGRID/HPRD) [PMID 10515610, 33961781]; EFNA5 (IntAct/BioGRID/HPRD) [PMID 11416136, 28514442, 33961781, 35384245]; EMC1 (IntAct/BioGRID) [PMID 35384245]; EMD (IntAct/BioGRID) [PMID 35384245]; ENDOG (IntAct/BioGRID) [PMID 28514442, 33961781].
EPHA8 interacts with ENTR1 (IntAct/BioGRID) [PMID 35384245]; EPHA2 (IntAct/BioGRID) [PMID 35384245]; EPHA7 (BioGRID) [PMID 33961781]; ESYT1 (IntAct/BioGRID) [PMID 35384245]; FAM135A (IntAct/BioGRID) [PMID 35384245]; FTSJ1 (IntAct/BioGRID) [PMID 35384245]; FYN (BioGRID/HPRD) [PMID 10498895]; G3BP1 (IntAct/BioGRID) [PMID 21988832]; GORASP2 (IntAct/BioGRID) [PMID 35384245]; GRAMD1A (IntAct/BioGRID) [PMID 35384245]; GRB2 (IntAct/BioGRID) [PMID 35384245]; HACD3 (IntAct/BioGRID) [PMID 35384245]; HAL (IntAct/BioGRID) [PMID 35384245]; HGS (IntAct/BioGRID) [PMID 35384245]; HSCB (IntAct/BioGRID) [PMID 28380382]; HSPA1A (BioGRID) [PMID 35384245]; HSPA1B (BioGRID) [PMID 35384245]; HSPA4L (IntAct/BioGRID) [PMID 35384245]; HSPA5 (IntAct/BioGRID) [PMID 33961781, 35384245]; HSPA7 (BioGRID) [PMID 35384245]; HSPH1 (IntAct/BioGRID) [PMID 35384245]; HYOU1 (IntAct/BioGRID) [PMID 35384245]; INSRR (IntAct/BioGRID) [PMID 35384245]; JPH1 (IntAct/BioGRID) [PMID 35384245]; LAMB2 (BioGRID) [PMID 33961781].
EPHA8 interacts with LEMD3 (IntAct/BioGRID) [PMID 35384245]; LGALS3BP (IntAct/BioGRID) [PMID 35384245]; LMAN1 (IntAct/BioGRID) [PMID 35384245]; LRRC49 (IntAct/BioGRID) [PMID 35384245]; LRRC59 (IntAct/BioGRID) [PMID 35384245]; LRRK1 (IntAct/BioGRID) [PMID 24947832, 29513927]; LSG1 (IntAct/BioGRID) [PMID 35384245]; MIA3 (IntAct/BioGRID) [PMID 35384245]; MKRN2 (BioGRID) [PMID 32460013]; MON2 (IntAct/BioGRID) [PMID 35384245]; MRPS18B (IntAct/BioGRID) [PMID 35384245]; MTDH (IntAct/BioGRID) [PMID 35384245]; MTHFR (IntAct/BioGRID) [PMID 35384245]; NCK2 (IntAct/BioGRID) [PMID 35384245]; NDC1 (IntAct/BioGRID) [PMID 35384245]; NDUFA4 (IntAct/BioGRID) [PMID 35384245]; NISCH (IntAct/BioGRID) [PMID 35384245]; NSF (IntAct/BioGRID) [PMID 35384245]; NTPCR (IntAct/BioGRID) [PMID 35384245]; NUDCD3 (IntAct/BioGRID) [PMID 35384245]; NUDT19 (IntAct/BioGRID) [PMID 35384245]; NUP155 (IntAct/BioGRID) [PMID 35384245]; OSBPL2 (IntAct/BioGRID) [PMID 35384245]; OSBPL8 (IntAct/BioGRID) [PMID 35384245]; PDIA4 (IntAct/BioGRID) [PMID 35384245].
EPHA8 interacts with PDZD8 (IntAct/BioGRID) [PMID 35384245]; PEBP1 (IntAct/BioGRID) [PMID 35384245]; PFKL (IntAct/BioGRID) [PMID 35384245]; PFKP (IntAct/BioGRID) [PMID 35384245]; PGRMC2 (IntAct/BioGRID) [PMID 35384245]; PIK3CG (BioGRID/HPRD) [PMID 11416136]; PIK3R1 (IntAct/BioGRID) [PMID 35384245]; PIK3R2 (IntAct/BioGRID) [PMID 35384245]; PKM (IntAct) [PMID 24606918]; PPP1R15B (IntAct/BioGRID) [PMID 35384245]; PRKCSH (IntAct/BioGRID) [PMID 35384245]; PSMC5 (IntAct/BioGRID) [PMID 21988832]; PTPN1 (IntAct/BioGRID) [PMID 35384245]; PTPRD (IntAct/BioGRID) [PMID 22305495]; PYCR2 (IntAct/BioGRID) [PMID 35384245]; RAB11A (IntAct/BioGRID) [PMID 35384245]; RAB3A (BioGRID) [PMID 33961781]; RAB3GAP2 (IntAct/BioGRID) [PMID 35384245]; RAB7A (IntAct/BioGRID) [PMID 35384245]; RABL3 (IntAct/BioGRID) [PMID 35384245]; RPN2 (IntAct/BioGRID) [PMID 35384245]; SCFD1 (IntAct/BioGRID) [PMID 35384245]; SEC13 (IntAct/BioGRID) [PMID 35384245]; SEC16A (IntAct/BioGRID) [PMID 35384245]; SEC23A (IntAct/BioGRID) [PMID 35384245].
EPHA8 interacts with SEC23B (IntAct/BioGRID) [PMID 35384245]; SEC23IP (IntAct/BioGRID) [PMID 35384245]; SEC24A (IntAct/BioGRID) [PMID 35384245]; SEC24B (IntAct/BioGRID) [PMID 35384245]; SEC31A (IntAct/BioGRID) [PMID 35384245]; SLCO1A2 (BioGRID) [PMID 33961781]; SMCR8 (IntAct/BioGRID) [PMID 35384245]; SMPD4 (IntAct/BioGRID) [PMID 35384245]; SRPRA (IntAct/BioGRID) [PMID 35384245]; STAM (IntAct/BioGRID) [PMID 35384245]; STAM2 (IntAct/BioGRID) [PMID 35384245]; STIM1 (IntAct/BioGRID) [PMID 35384245]; STX5 (IntAct/BioGRID) [PMID 35384245]; SYAP1 (IntAct/BioGRID) [PMID 35384245]; TACC1 (IntAct/BioGRID) [PMID 35384245]; TBK1 (IntAct/BioGRID) [PMID 35384245]; TFG (IntAct/BioGRID) [PMID 35384245]; TMED10 (IntAct/BioGRID) [PMID 35384245]; TNFRSF6B (BioGRID) [PMID 33961781]; TOR1AIP1 (IntAct/BioGRID) [PMID 35384245]; TRIM13 (IntAct/BioGRID) [PMID 35384245]; TRMT2A (BioGRID) [PMID 33961781]; TYMP (BioGRID) [PMID 33961781]; UBIAD1 (IntAct/BioGRID) [PMID 35384245]; UCHL1 (IntAct/BioGRID) [PMID 35384245].
EPHA8 interacts with UNC5B (IntAct/BioGRID) [PMID 35384245]; USO1 (IntAct/BioGRID) [PMID 35384245]; VAPA (IntAct/BioGRID) [PMID 35384245]; VAPB (IntAct/BioGRID) [PMID 35384245]; VEZT (IntAct/BioGRID) [PMID 35384245]; VRK2 (IntAct/BioGRID) [PMID 35384245]; WDR41 (IntAct/BioGRID) [PMID 35384245]; WDR6 (IntAct/BioGRID) [PMID 35384245]; XPO5 (IntAct/BioGRID) [PMID 35384245]; YKT6 (IntAct/BioGRID) [PMID 35384245]; YTHDF1 (IntAct/BioGRID) [PMID 35384245]; YTHDF3 (IntAct/BioGRID) [PMID 35384245]; ZNF746 (IntAct/BioGRID) [PMID 21900206].